# primary ciliary dyskinesia 37

Organism: Mus musculus
Source: Alliance of Genome Resources disease annotations
Evidence codes: IEA electronic annotation

A primary ciliary dyskinesia that has material basis in homozygous mutation in the DNAH1 gene on chromosome 3p21.

Associated genes (1):
- Dnah1 (dynein, axonemal, heavy chain 1): implicated via orthology, IEA based on DNAH1 (Hsa)

Identifier: DOID:0080266
Parent terms: is a primary ciliary dyskinesia
